Organism: Danio rerio
Source: Gene Ontology annotations
Aspect: biological process
Evidence codes: IBA biological aspect of ancestor; IEA electronic annotation; ISS sequence or structural similarity

Genes annotated directly (6):
- lats2 (large tumor suppressor kinase 2): involved in, IEA
- mapk8b (mitogen-activated protein kinase 8b): involved in, ISS
- mavs (mitochondrial antiviral signaling protein): involved in, IEA
- nek7 (NIMA-related kinase 7): involved in, IBA
- stmp1 (short transmembrane mitochondrial protein 1): involved in, ISS
- zdhhc1 (zDHHC palmitoyltransferase 1): involved in, ISS

GO term: positive regulation of NLRP3 inflammasome complex assembly
Any process that activates or increases the frequency, rate or extent of NLRP3 inflammasome complex assembly.
Identifier: GO:1900227
Synonyms: activation of NALP3 inflammasome complex assembly; positive regulation of NALP3 inflammasome complex assembly; up regulation of NALP3 inflammasome complex assembly; up regulation of NLRP3 inflammasome complex assembly; up-regulation of NALP3 inflammasome complex assembly; up-regulation of NLRP3 inflammasome complex assembly
Parent terms: is a positive regulation of protein-containing complex assembly; is a regulation of NLRP3 inflammasome complex assembly; part of positive regulation of inflammasome-mediated signaling pathway
Regulates: positively regulates NLRP3 inflammasome complex assembly
